Organism: Mus musculus
Source: miEAA, miRWalk Pathways mature

microRNAs (64):
- mmu-miR-301b-3p
- mmu-miR-145a-5p
- mmu-miR-27b-3p
- mmu-miR-9-5p
- mmu-miR-141-3p
- mmu-mir-132
- mmu-miR-293-3p
- mmu-miR-136-5p
- mmu-miR-30e-5p
- mmu-miR-190a-5p
- mmu-miR-7b-5p
- mmu-miR-709
- mmu-miR-34b-5p
- mmu-miR-140-5p
- mmu-miR-1a-3p
- mmu-miR-290a-3p
- mmu-miR-758-3p
- mmu-miR-194-5p
- mmu-miR-26a-5p
- mmu-miR-23b-3p
- mmu-miR-200a-3p
- mmu-miR-449a-5p
- mmu-miR-132-3p
- mmu-miR-541-5p
- mmu-miR-34c-5p
- mmu-miR-125b-5p
- mmu-miR-451a
- mmu-miR-15a-5p
- mmu-miR-19b-3p
- mmu-miR-340-5p
- mmu-miR-184-3p
- mmu-let-7b-5p
- mmu-miR-291a-3p
- mmu-miR-294-3p
- mmu-miR-468-3p
- mmu-miR-298-5p
- mmu-miR-195a-5p
- mmu-miR-223-3p
- mmu-miR-18a-5p
- mmu-miR-135a-5p
- mmu-miR-17-5p
- mmu-miR-149-5p
- mmu-mir-100
- mmu-miR-199a-3p
- mmu-miR-292a-3p
- mmu-miR-96-5p
- mmu-miR-31-5p
- mmu-miR-122-5p
- mmu-miR-16-5p
- mmu-miR-124-3p
- mmu-miR-26b-5p
- mmu-miR-425-5p
- mmu-mir-483
- mmu-miR-133a-3p
- mmu-miR-181a-5p
- mmu-miR-297a-5p
- mmu-miR-295-3p
- mmu-let-7c-5p
- mmu-miR-210-3p
- mmu-miR-143-3p
- mmu-miR-24-3p
- mmu-miR-324-3p
- mmu-miR-362-5p
- mmu-miR-351-5p

microRNA set: P00057 Wnt signaling pathway
